Organism: Homo sapiens
Source: Enrichr library Rummagene kinases
Set type: gene sets mined from supplementary tables of open-access papers
Resource: https://rummagene.com/

Genes (158):
ABCA7, ABCB6, ABTB1, AKAP8, AMDHD2, ANKRD39, AOX1, ARFGAP2, ARHGAP45, ATN1, ATXN7L2, BBS1, BRIP1, CALML4, CCDC138, CCNA2, CCNDBP1, CD320, CFAP44, CISD3, CLASRP, CLDN15, CRELD1, CRYGS, CTNNAL1,
CUL7, CUL9, CYB561D1, CYBA, DENND4B, DHRS4, DHRS4L1, DHRS4L2, DIAPH1, DMPK, DOK3, DONSON, ECI1, ECM1, EFNA4, ENO2, EPN1, FAM50A, FCHSD1, FLOT2, GALE, GDI1, GMIP, GNB5, GOLGA1,
GOLPH3L, GPN2, GTF2A2, HDAC10, HMCES, HNRNPUL1, HYAL3, IL10RB, INPP5K, INTS15, IPO4, IRAK1, IRF9, LAMTOR3, LLGL2, LTBP4, MAD1L1, MAN2C1, MAP2K7, MAP4K2, MBD1, MIF4GD, MLH3, MRI1, MTF1,
MTG2, MTSS2, MXRA7, MYO1C, NDST2, NDUFS8, NECAB3, NOL7, NXF1, OGG1, ORAI3, OSBPL7, PACS1, PCBP4, PCYT2, PDCD2L, PHF1, PHTF1, PIP4K2B, PLEC, PMF1, PMF1-BGLAP, PMVK, PNPLA6, POLD1,
PPP1R37, PPP3CB, PYROXD2, RABIF, RGL2, RHOT2, ROGDI, RPS6KA4, SCAMP3, SCRIB, SFXN5, SIDT2, SIPA1, SIRT7, SLC35A2, SLC35H1, SLC9B2, SMARCD1, SPAG7, SRRT, SSH3, STX5, SUOX, TAF2, THOC5,
TM2D3, TMEM120A, TMEM132A, TOMM40, TOPORS, TRAF4, TRAF7, TRIM14, TRIM65, TRIP6, TSFM, TUBGCP6, TUT1, TVP23B, TVP23C, TVP23C-CDRT4, U2AF2, ULK3, UNC119, UNC13D, USF2, USP19, VARS1, VARS2, VCPKMT,
WDR90, WSB2, XRN1, YJEFN3, ZDHHC23, ZNF35, ZNF410, ZNF8

Set: PMC8972054-MSB-18-e10682-s008.xlsx-Dataset EV6-CDK11A CDK11A
Study: PMC8972054
